brahma complex
Drosophila melanogaster, Gene Ontology annotations

A SWI/SNF-type complex that contains 8 to 14 proteins, including both conserved (core) and nonconserved components; contains the ATPase product of the Drosophila brm (brahma) or mammalian SMARCA2/BAF190B/BRM gene, or an ortholog thereof.

Identifier: GO:0035060
Synonyms: BRM complex
Parent terms: is a SWI/SNF superfamily-type complex
Aspect: cellular component
Evidence codes: IBA biological aspect of ancestor; IDA direct assay; IEA electronic annotation; IPI physical interaction

Genes annotated directly (18):
- Act42A (Actin 42A): part of, IDA PMID:15060132; IPI PMID:15060132
- Act5C (Actin 5C): part of, IDA PMID:15060132; IPI PMID:15060132; IDA PMID:33232675; IPI PMID:33232675
- Bap111 (Brahma associated protein 111kD): part of, IDA PMID:10809665; IPI with brm PMID:11331758; IDA PMID:15060132; IPI PMID:15060132; 3 more
- Bap170 (Brahma associated protein 170kD): part of, IDA PMID:10809665; IDA PMID:15060132; IPI PMID:15060132; IDA PMID:18299390; 2 more
- Bap55 (Brahma associated protein 55kD): part of, IDA PMID:10809665; IDA PMID:15060132; IPI PMID:15060132; IDA PMID:18299390; 2 more
- Bap60 (Brahma associated protein 60kD): part of, IDA PMID:10809665; IDA PMID:15060132; IPI PMID:15060132; IDA PMID:18299390; 2 more
- BCL7-like (BCL7-like): part of, IPI PMID:33232675
- Bicra (BRD4 interacting chromatin remodeling complex associated protein): part of, IDA PMID:33232675; IPI PMID:33232675
- Brd7-9 (Bromodomain containing 7/9): part of, IPI PMID:15060132; IDA PMID:33232675; IPI PMID:33232675
- brm (brahma): part of, IDA PMID:10809665; IDA PMID:15060132; IPI PMID:15060132; IDA PMID:18299390; 2 more
- CG10555 (uncharacterized protein): part of, IPI PMID:33232675
- d4 (d4): part of, IDA PMID:33232675; IPI PMID:33232675
- e(y)3 (enhancer of yellow 3): part of, IPI PMID:15060132; IDA PMID:18299390; IDA PMID:33232675
- mor (moira): part of, IDA PMID:10809665; IDA PMID:15060132; IPI PMID:15060132; IDA PMID:18299390; 2 more
- osa (osa): part of, IDA PMID:10809665; IDA PMID:15060132; IDA PMID:33232675; IPI PMID:33232675; 1 more
- polybromo (polybromo): part of, IDA PMID:15060132; IPI PMID:15060132; IDA PMID:18299390; IDA PMID:33232675
- pont (pontin): part of, IDA PMID:18259215
- Snr1 (Snf5-related 1): part of, IDA PMID:10809665; IDA PMID:12482982; IDA PMID:15060132; IPI PMID:15060132; 4 more
